Organism: Homo sapiens
Source: Enrichr library DepMap CRISPR GeneDependency CellLines 2023
Set type: genes whose CRISPR knockout reduces the fitness of a cancer cell line
Resource: https://depmap.org/

Genes (327):
NSMCE1 EEFSEC HMGN1 HENMT1 ANKRD66 TNNT2 CTDSPL2 MRPL17 DERL2 TTC24 DRG1 HAO2 PSAT1 BRAT1 PRKRIP1 NISCH RHBDF1 RPRD1B VPS52 CYB561D2 YPEL3 MRPS18B YME1L1 GATAD2A SHLD2
CRTC2 ARPC2 PCM1 PRRC2A SIPA1 TSC22D2 MRE11 LST1 HSD17B10 CDC25A STAC2 FARS2 CEP55 UBE2S CEBPD HIKESHI ELF4 ABHD11 HOXB3 PYURF PRPF39 CPAMD8 AIFM1 TWF1 CHTF18
NME6 TRMT10C ATXN10 MTF1 RAB6A TMOD2 TTLL11 RCC1L RPL41 RELA VMO1 DOLPP1 MRPL18 KATNB1 CCDC12 CIT ACSL3 YEATS2 TP53I13 TAF4 DPM2 MRPL16 MRPS9 ABRAXAS1 OR4D9
NFYA UCN LENG8 DHX29 RBM18 UBA5 MTMR4 DUXA YIPF5 MRPL3 F3 MRPL46 DNLZ CXXC1 LIMD2 POLE4 SHC1 TEN1 FAM124A TAGLN GOLGA8N OST4 MED10 BMF SEPTIN14
NSUN4 EFR3A POC1A USP18 AKIRIN1 APH1A LARP1 TADA2B MIX23 JMJD6 DHRS4 SCYL1 CACNA1G GMNN IDH3A GCN1 SNAP29 HAPSTR1 KRTAP10-9 SREBF1 ADAM11 WDR73 HEMK2 MBTD1 PTTG1
EPOP STAMBP EHMT2 STK40 INTS10 ESCO2 ANAPC13 OXSM PAXIP1 KDM8 CKAP2 RABL2A RNF31 ARID2 CACNB3 ZRANB2 NFRKB GNAQ ZNF236 VPS54 PEX6 CAND1 NR6A1 SMS IGLON5
TSHB RPUSD4 IKBKG CCDC51 ATP5MG PSMG1 MS4A8 MRPS27 OR5A1 TJP3 SEPSECS HSBP1 COX18 AMPD1 ABCD1 MED19 SLC22A17 AURKAIP1 FANCF ATP5PF LRRC8E COA5 TEFM ZFX HJV
MKRN1 TSEN34 MT2A MAP3K11 SLMAP HK2 HECTD1 NPHP1 ALG10B ZC3H4 YPEL1 MRPS26 CCIN ITGB1 KMT2D OR7G3 HARS2 RBM10 SLC6A6 DCP2 UCHL5 AFF3 TXNDC9 HSD17B12 LCE3A
H2AC7 DAXX HNRNPUL2 LRRC37A2 IST1 RCOR1 ALG9 CBX7 TADA3 MRPS35 MRPS30 TBC1D31 ALDOC ERAL1 TAF3 HNRNPA1L2 EGFR ZC3H3 POLR1G RRAGA VPS4A GUCA2A NGLY1 PAGR1 ADAT3
GGTLC1 TNPO1 TADA2A CUL2 SPRING1 ITGA1 NUP35 TUBE1 CLCC1 NUSAP1 CSH2 TXNDC17 ENO1 NKAPD1 RGP1 MEIOC PDCD5 NR2C2AP CNIH2 YWHAG RCOR2 RFC1 OR4K1 RNF40 GON4L
E2F1 SPICE1 STAG2 SLIRP SERINC4 PTMS TXNRD1 NAA40 CTSW WAC TPRKB HTRA2 ZZZ3 UQCR11 IMMT SSBP1 IGF2BP2 ZFC3H1 ARTN CDK6 ZBTB12 PTBP1 IER3IP1 UAP1 TAF11
NFE2L3 DDA1 RMI2 CXCL16 ZNF143 TIPARP HSPA14 RB1CC1 SMYD5 KCNIP3 STARD7 TAFAZZIN RALGAPA1 TAF13 EDC4 CLPB NACA2 MIIP TADA1 CDIN1 MYBL2 SPTSSA C18ORF21 TCERG1 SLC25A5
POLR3D CYB5B DPY30 DDX19A H4C7 DPH1 DROSHA CABP4 SPAG5 CRYBA4 CEPT1 RPRML ZBED11 RPP25L TMEM167A H1-2 VEZT KEAP1 PRDM10 COG4 CARM1 BARD1 NUTM2A SLC25A38 AQP7
DPH6 CENPX

Set: PE/CA-PJ41 (Clone D2)
